Gene list: PRKCG
Organism: Homo sapiens
Source: Harmonizome dataset MSigDB Cancer Gene Co-expression Modules
Set type: co-expressed gene
Association: gene-gene associations by co-expression of genes across collections of microarray samples
Measurement: gene expression by microarray or RNA-seq
protein kinase C, gamma. Protein kinase C (PKC) is a family of serine- and threonine-specific protein kinases that can be activated by calcium and second messenger diacylglycerol. PKC family members phosphorylate a wide variety of protein targets and are known to be involved in diverse cellular signaling pathways. PKC also serve as major receptors for phorbol esters, a class of tumor promoters. Each member of the PKC family has a specific expression profile and is believed to play distinct roles in cells. The protein encoded by this gene is one of the PKC family members. This protein kinase is expressed solely in the brain and spinal cord and its localization is restricted to neurons. It has been demonstrated that several neuronal functions, including long term potentiation (LTP) and long term depression (LTD), specifically require this kinase. Knockout studies in mice also suggest that this kinase may be involved in neuropathic pain development. Defects in this protein have been associated with neurodegenerative disorder spinocerebellar ataxia-14 (SCA14). [provided by RefSeq, Jul 2008] (NCBI Entrez Gene Database, 5582)
Link: http://www.broadinstitute.org/gsea/msigdb/cards/GCM_PRKCG

Genes (62):
- AANAT (aralkylamine N-acetyltransferase)
- ABCC1 (ATP binding cassette subfamily C member 1 (ABCC1 blood group))
- ADRB3 (adrenoceptor beta 3)
- ALPI (alkaline phosphatase, intestinal)
- AQP2 (aquaporin 2)
- AVPR1B (arginine vasopressin receptor 1B)
- BCAT2 (branched chain amino acid transaminase 2)
- CCR9 (C-C motif chemokine receptor 9)
- CHERP (calcium homeostasis endoplasmic reticulum protein)
- CLCN1 (chloride voltage-gated channel 1)
- CLCN7 (Cl-/H+ antiporter 7)
- COL14A1 (collagen type XIV alpha 1 chain)
- CSN3 (casein kappa)
- CYP2F1 (cytochrome P450 family 2 subfamily F member 1)
- DGCR6 (DiGeorge syndrome critical region gene 6)
- DHPS (deoxyhypusine synthase)
- DRD1 (dopamine receptor D1)
- DRG2 (developmentally regulated GTP binding protein 2)
- DTX2P1-UPK3BP1-PMS2P11 (DTX2P1-UPK3BP1-PMS2P11 readthrough, transcribed pseudogene)
- EFNA3 (ephrin A3)
- ELK1 (ETS transcription factor ELK1)
- FANCC (FA complementation group C)
- FEV (FEV transcription factor, ETS family member)
- GCGR (glucagon receptor)
- GPER1 (G protein-coupled estrogen receptor 1)
- GPR31 (G protein-coupled receptor 31)
- GRM4 (glutamate metabotropic receptor 4)
- GSTZ1 (glutathione S-transferase zeta 1)
- HIVEP1 (HIVEP zinc finger 1)
- HMGA2 (high mobility group AT-hook 2)
- KRT32 (keratin 32)
- KRT6C (keratin 6C)
- L1CAM (L1 cell adhesion molecule)
- LYST (lysosomal trafficking regulator)
- MADD (MAP kinase activating death domain)
- MAP1A (microtubule associated protein 1A)
- MIEF1 (mitochondrial elongation factor 1)
- MPP2 (MAGUK p55 scaffold protein 2)
- MYBPC2 (myosin binding protein C2)
- NEFL (neurofilament light chain)
- ODF1 (outer dense fiber of sperm tails 1)
- PAK1 (p21 (RAC1) activated kinase 1)
- PDE6B (phosphodiesterase 6B)
- PLK1 (polo like kinase 1)
- PRKAG1 (protein kinase AMP-activated non-catalytic subunit gamma 1)
- PRKCG (protein kinase C gamma)
- PSG7 (pregnancy specific beta-1-glycoprotein 7)
- RABGGTA (Rab geranylgeranyltransferase subunit alpha)
- RENBP (renin binding protein)
- RING1 (ring finger protein 1)
- SCNN1G (sodium channel epithelial 1 subunit gamma)
- SIRPB1 (signal regulatory protein beta 1)
- SLC2A4 (solute carrier family 2 member 4)
- SMARCD1 (SWI/SNF related BAF chromatin remodeling complex subunit D1)
- TFE3 (transcription factor binding to IGHM enhancer 3)
- TH (tyrosine hydroxylase)
- TLN2 (talin 2)
- TMEM106A (transmembrane protein 106A)
- TRIP13 (thyroid hormone receptor interactor 13)
- TTF1 (transcription termination factor 1)
- VPS72 (vacuolar protein sorting 72 homolog)
- WAS (WASP actin nucleation promoting factor)
